LXFL529
Homo sapiens, Harmonizome dataset Klijn et al., Nat. Biotechnol., 2015 Cell Line Gene Expression Profiles

cell line derived from lung (Klijn et al., Nat. Biotechnol., 2015)

Set type: cell line
Association: gene-cell line associations by differential expression of gene across cell lines
Measurement: gene expression by RNA-seq

High expression (983):
RYR1, MYH3, FNDC5, LOC100289092, LOC440028, RAPSN, ATP2A1, MAP3K7CL, CHRNB1, TLL2, MAP2K1, KLHL41, NUDT14, MAMSTR, VMO1, FAM217B, TRIM72, LMF1, REEP1, JAM3, ENO3, ADGRA3, FAM168B, LOC338667, ARMCX5,
CAP2, FBXO10, DUBR, SLF2, STAC3, TBC1D13, CDON, PYGM, INKA2, AMIGO1, TMEM88, PROB1, PIMREG, ECPAS, SRPK3, DLEU2, MAPK15, GPSM1, C11orf58, PMS1, LOC100506114, CEP162, FUBP3, NEMF, CEP41,
UHRF1, CLCN5, SH3GL1, ZC2HC1A, HNRNPM, LOC654342, PLAGL1, STK25, BIN1, CCDC162P, NEB, ZNF708, PRKRA, NES, FGF11, NUP98, LOC100506634, IL17RD, PTBP2, PFAS, KHSRP, SNAPC5, VAMP2, TTN, SPRED2,
ZNF512, SMC2, SPAG7, TRIM52-AS1, GATAD2A, MRPL30, FCSK, CCDC102B, ZNF326, MGAT1, MIR17HG, MATN1, TSPAN9, LBX2-AS1, VASH1, B4GALNT3, EIF5B, CYB561D1, HRAS, SPC24, SMARCD3, AURKB, EMILIN3, NTN1, MEST,
COL2A1, NCKAP5L, IFT54, SAFB, TSPAN12, RTN2, PTDSS2, DYNC1I2, AKAP6, DUSP6, FAM171B, CDK6, ZNF286A, SSB, NOD1, PPIG, PER1, CDC14B, LOC100506596, MED22, KLHL18, SAP130, SEPTIN11, RACK1, SYT2,
PRR22, FTH1P3, TRIM7, SKP2, PNO1, FABP3, WDR33, ZNF738, FOXO4, QTMAN, MCM6, DCHS1, ZNF668, CORO6, SERPINI1, KIAA1614, ALPK3, SAAL1, IGDCC4, LZTS2, SCRN1, KCNAB3, LINC00847, TTC7B, SEMA6B,
ALMS1, RSPH4A, ARRDC1-AS1, SIX1, HNRNPH1, MUM1, SLC26A4, PCBP1, RNF216P1, GRIK5, CCDC15, GSTA4, FOXN2, POTEF, MED12L, PPM1F, UBR3, LBX2, RAET1K, SEMA6C, NEURL4, PPFIA4, RBM28, FOXK1, TRIM62,
PGF, SUGT1, UTP11, POLR2D, PSMA1, MAML1, ATXN7L2, WDR5, CASS4, ORMDL1, TIMCC, MAP2K7, PSMA7, PSMB2, ILKAP, DDX46, TCF7L1, CWC22, RYR3, RBM20, WDR77, PSMB7, NCBP1, NUP93, NLGN2,
PHF14, FSCN1, MYLK2, POLR3H, PKN3, ZNF726, UBTD2, URM1, SIX4, HMGXB4, IGFBP2, LDLRAD3, SMAD5-AS1, PRKACA, PPT2, ACOX3, GRIN3A, CDKN1C, NCOA1, ARL10, MRPL35, SNRNP27, RANBP2, COL5A2, OSTC,
CCT7, ZBTB34, ERCC6L2-AS1, ZNRF2, DOK1, EIF4H, QSER1, ZRANB3, COA7, GPR153, DARS1, FGFR4, NRBP2, DLEU2L, KAZALD1, POLR1A, GLRX, STRN, OLA1, WDR75, LOC100286925, CENPP, CHD7, MYBBP1A, ZC3H15,
TBP, SSBP4, PLEKHA8, ZNF100, AKAP8, ARHGAP39, ZBTB43, FLNC, CHN1, AZIN2, CCDC138, PRSS53, SLC2A4, NUP214, GNL2, NNAT, IFITM2, DMPK, AMPD2, CABP7, AIMP2, PSMD13, LOC100507547, ARMC6, KIF16B,
CCDC124, PSMB6, DNAJB7, SENP3-EIF4A1, MIR3940, EXOC3L1, HAT1, FAM13A, DDX18, NUP188, FOXO6, NEIL2, AKAP19, N4BP3, CAMK2A, DDX31, C11orf16, DHX9, DRG1, RGS16, ZSWIM7, SSU72, SLC25A22, MAN1C1, ISYNA1,
ACVR1, TEX14, SIRT2, SLC13A3, GDF1, KRABD2, INTU, SAFB2, PRPF38A, DCTN1, TTN-AS1, ELAVL1, GET4, DMAC2L, LOC100129034, GPR3, ZFHX2, GAL3ST4, EIF4A1, MYL6B, ZNF254, TTLL7, SMYD5, IFFO1, RRM1,
POC1B, DGCR6, CSRP2, CCND3, MRPS25, ZNF8, AHDC1, SFXN5, RPS13, FAM13A-AS1, ZNF484, PRKDC, PFN1, KLHL26, TCP1, NAA15, POLR2A, ADAMTS13, SPRY1, ACTR8, SNRNP200, HNRNPC, NFU1, CCAR2, POTEKP,
ABHD8, ZNF555, DNMT3A, RPS27A, MYBPC2, PCBP4, MRPS28, GTF2H1, EXTL2, PROSER2-AS1, SLC6A16, PSRC1, DOCK10, CYRIB, C19orf47, CDCA4, STRADB, ALMS1P1, USP46, P2RX6, BOD1, GTF3C4, GPR62, AGPAT4, ITGA7,
TSLIG3A, NIFK, LILRB3, CCNT2, GNL3L, CDC25A, C20orf204, KCNQ1OT1, NEK3, BCYRN1, SEPTIN4, CERS1, TIMM44, DNAAF2, UTRN, BMPR1A, PREP, NAV1, COMMD9, PSD3, DRP2, VASH2, CEP112, LZIC, PSMD14,
ATAD3B, RGMB, KIAA0586, ILF3, TARDBP, TTYH2, INIP, EFHC1, RPS28, TNNT1, NCBP3, CTHRC1, MRPS9, USP47, ETV1, IMMT, SPIDR, APOBEC2, LMTK1, PRADC1, WDR38, FBXO5, NOTCH1, BRD4, LOC100128288,
BDH2, KLHL13, TBC1D24, SRBD1, CD320, TPSG1, PRKAR2A, RANGRF, TLE4, SNORD96A, IFT172, TCEA3, DNAJC18, NUP88, MGAT2, SPRY4, ATP2B1-AS1, NAV3, SMARCA4, GNG5, LDB1, ZNF354A, GBF1, ZNF431, NUFIP1,
LOC100508408, COMMD1, INTS9, DDX19A, RAB3GAP1, ADAT3, C4orf46, ZNF625-ZNF20, MAD1L1, PPRC1, EP400P1, GPR156, ODF2, SNORA17A, PPT2-EGFL8, SNORD35B, BIRC6, CACNA1H, EFNA5, RPLP0, PSMB1, TULP4, GPER1, MYO7A, SRRM1,
ADCY10P1, DEAF1, FRMD3, TNPO1, RBMS1, ASNSD1, MTMR9LP, GPM6B, RASSF4, HEY1, CYB5D1, ACVR2B, PYROXD2, MUSTN1, AGO2, COL5A3, TRPV1, ABCF3, ELAC2, ABCE1, SGO2, GUSBP2, HDGFL2, CKAP2, DCAF15,
ACO2, EXOSC6, SNORD36B, MIS12, PSME4, ARHGAP24, LOXL3, FZD2, MAP1A, E2F3, ZMAT5, HSPA12B, AMMECR1L, KHDRBS1, KIAA1549, SPRED3, IPPK, COPS3, MYCBP, ZFAND2A, GATM, CARM1, LINC00482, GJA9-MYCBP, WRAP53,
KPNB1, LINC01816, EP300, ZC3H13, TTLL11, MAPK8IP1, PSMD1, ANTXR1, MTSS1, DAG1, SCHIP1, AQP1, TXNDC9, CHRAC1, SLC38A6, CENPE, RADX, CMYA5, CFDP1, EIF4E2, RASIP1, NAP1L4, GPR155, PAX6, COXFA4,
SNORD65, CORO7, RPL26, CNTRL, SF3B3, ZNF85, USP6, GPR162, BTN2A1, HTRA2, TNC, ZC3H8, SLC25A35, SLC25A11, PPP1R3D, SNORA5A, PPFIA3, BABAM2, DYSF, CDK5RAP2, POLR1G, RBAK-RBAKDN, TOP1MT, ZNF354B, LOC100506136,
ZC3HAV1L, IQCJ-SCHIP1, ADSL, SNORD43, MFAP2, DDX20, RASL11B, ACTR5, TET3, ORC1, DZIP3, EPHB3, SSBP3, LIMS1, C20orf96, ATP5MC3, UBE2J2, TNS2, SRRT, ATP2B1, MCUB, WDR43, INTS1, TMEM240, DNAAF5,
RBM18, PLD2, PRMT3, RGMB-AS1, PRPH, RPL35, MTURN, SPACA6, GSN, CRY1, PCDHGC3, MPHOSPH10, ARHGAP10, BBS5, CCDC88A, JMJD6, BLCAP, THBS3, SPATS2L, LINC01176, RIMS3, CILP2, NFIA, SNHG29, NOLC1,
TEAD2, APC, CDK14, RNF20, CORO7-PAM16, EIF3B, SUCLA2, ZNF106, SLC7A2, KSR1, TNNC1, NIFK-AS1, RBAK, LOC100506473, COLEC11, SERBP1, IWS1, CLASP1, SEMA6A, EMILIN1, TTC28, PCDH12, ANK2, ASPRV1, RPIA,
BICD2, LDB3, RCOR2, BEND3P3, PPP4R4, MAP1S, RFX2, KIF26B, ILF3-DT, GINS1, MT-TY, CCDC34, WIPI2, SMARCB1, WWOX, JAG2, CCNE1, TRIM41, CANX, POLR2B, ZDHHC11, CEBPZ, MT-TC, BCORL1, GTF2F1,
SFPQ, DBNDD1, ZNF74, SMC6, BABAM1, THADA, EML4, EIF3G, MLLT11, ZFP62, CALM1, C1orf54, PTPDC1, DNAJC5, CCT4, VCPKMT, LTBP4, TBX1, CHRD, METTL8, TSN, EMC6, ZNF2, ASB14, ANK1,
LRIG2, SPEG, NHP2, MTHFD2L, UBA52, PELP1, EDF1, RBX1, AMER1, PROCA1, ING3, SNORD50A, ZNF799, LOC145837, ATAD3A, FKBP14, ASIP, HIP1, XPO1, CLSPN, CRACR2B, MATR3, MCM4, DDX19B, RIOK2,
EYA3, CCDC77, ANKLE1, CIP2A, PCM1, CHERP, PDGFA, HIVEP2, C19orf44, EIF2B5, HDAC2, CAPRIN1, VWCE, KBTBD6, TRIM59, POLR1B, YJEFN3, RARS1, RRP1B, MARCHF3, TAMM41, ZCCHC24, FXR2, DRD4, PHF5A,
HNRNPDL, SPRY2, CCDC136, NUDT1, DNAH17, NOC2L, CHD3, ZNF557, TECTA, DBN1, TSTD2, NPM1, LOC100507546, DNAJC25, NOL9, SAPCD2, NFYA, FOXO3B, ZNF195, ZNF286B, ZNF426, IGF2BP1, SSNA1, MMACHC, DANCR,
SLC22A1, DCPH1, SURF6, DCAF13, CDH4, NASP, BCL2L2-PABPN1, WDR3, TXNDC17, LOC90784, TNPO2, TGFBR3L, MED31, LMNB1, RANBP3, ZNF93, SLC31A2, MIR1281, ZSCAN22, SGTA, SGCB, NOP58, C1orf216, AS3MT, BORCS7-ASMT,
DNMT1, PIP4K2B, KLHL23, TNIK, NUDT15, SPATC1L, GSTM1, PABPN1, HOXC6, TRAIP, FANCC, LRRC17, TTC28-AS1, NCAPH, SERPINF1, GPC2, POLR3D, PHOSPHO2-KLHL23, CDCA2, PIN1, APTR, AAK1, PRRT2, IFTAP, ZBTB46,
GPATCH3, DGUOK, ERCC6L2, PGGHG, EXOSC2, HASPIN, CDCA8, MRPL1, MTG2, CORIN, ABCA11P, UTP20, PTTG1, PPP3CA, AP3M1, PRPF38B, CDH26, KIF2C, PDCD11, GNB3, NINL, LOC100134822, DERL2, KLHL17, PCCA,
KLHL29, VAMP5, SNORD79, EXTL3, DGKZ, RSBN1L, E2F8, CATSPERQ, SPIN1, MIR1914, DVL3, SNTB1, BOLA3-DT, SNORD104, CCDC97, BRME1, BOK, SNORD24, LSM4, IFT25, GPAM, PLAG1, MAPRE1, TGFB3, SKOR1,
CHAC2, L2HGDH, SNORD80, NOP16, ARHGEF2, CEP164, PTCH1, ETV4, CHAF1A, PRRT1, MIB2, TIA1, PALLD, FOXO1, LOC100507554, CHCHD7, COX10, AJM1, ZNF497, MRPL34, JMJD1C, DENND2B, LOC100128361, GABARAP, PCDHGC4,
LOC284600, RAC3, SH2B2, KCNN3, XPO7, ZNF20, TMEM237, TRPS1, PCDHGA9, PCDHGA8, FKBP7, SNORD36A, HNRNPA3, PPM1L, PCDHGA5, RBM12, NRXN2, PANK3, PCDHGC5, NDC1, ZNF696, RAB6B, PCDHGB3, HNRNPA3P1, PCDHGA1,
AGPS, DIDO1, RPL23AP53, CAMSAP1, QKI, PCDHGA3, KANK3, TMEM131L, BCAT1, CCNT2-AS1, PCDHGA6, NDUFA11, VPS28, OBSCN, PCDHGB6, TTC31, MAP4K5, C1QBP, PCDHGA10, SNHG3, UMAD1, PCDHGA7, PCDHGA2, PARVA, MTBP,
PGBD1, ATP5PB, ACTR1A, NRDC, ANP32B, SLC27A1, CDKL1, ESD, GDAP2, PPAN, GNAZ, PCDHGA11, CSTF3, PCDHGA4, ZBTB18, TEX10, BTNL9, PCDHGA12, C1orf159, RPLP2, RTEL1, ENTR1, ATAT1, GTF3C5, PCDHGB1,
PDLIM5, NEXN, TEX261, KIF15, ZCCHC17, SPTY2D1, MICOS13, SNORD47

Low expression (605):
NABP2, LOC100505549, ICE2, YOD1, USP8, PITRM1, PICK1, DNASE2, PITRM1-AS1, INMT-MINDY4, ZNF747, ZBTB1, FBXO28, KCNMB3, BTBD8, VPS4B, PPCS, SPPL2A, AP1G2, CHURC1-FNTB, TBC1D23, MINDY4, PFKFB2, PPP2R5A, GALK2,
AK3, ABCA5, LGALS8-AS1, ZC2HC1C, GOLM2, PIK3CB, ARPP19, MLH3, JADE2, DNAAF4-CCPG1, ADAM10, CCPG1, STPG1, ANKEF1, CFAP43, IFIH1, NIPAL3, MFSD6, GCA, CHURC1, FUT8-AS1, NSD1, FUT8, LYST, GNPTAB,
BEST1, MNS1, ZNF575, MKRN1, HLA-F, MTMR10, SLC35B3, SEMA4B, SPG11, CREBL2, TRIM4, SPG21, SGK3, TARBP1, KLLN, RAB27A, USP12, RMDN3, HEMK2, IFT70A, CCDC125, ACCS, CHMP2B, TMEM87A, LOC100049716,
ERMP1, EMC4, APOLD1, SLC22A5, ZFYVE19, USP22, EGLN1, TRANK1, TM7SF3, ZNF296, ANXA4, PATL2, LOC100379224, TM9SF2, FUT2, HSPA1L, ITPR2, CCDC159, PIGB, ZNF224, FBXL3, POU5F1, KDSR, DENND4C, CAPS2,
PLPP6, MTIF3, MICA, SPAG1, PTPRJ, HPS3, GRAMD2A, ZNF770, GOLGA6L5P, EMC7, FRK, WHAMM, YPEL2, MIR3936HG, CD46, TTLL9, BIK, SMAD4, PEX7, AP4E1, DENND1B, TMEM144, NPC1, LOC100288846, GLMP,
MRPS33, TCP11L2, PAN3, CLGN, TFCP2, GSDMA, CDYL, SLC39A4, MUC3A, PHF11, C8orf44-SGK3, BCOR, PITPNC1, AFG2B, OVCA2, EML2, TMEM62, LGALS8, PAFAH1B1, FUCA1, SMIM29, BIVM-ERCC5, MICB, TMEM151A, MAP3K5,
P4HTM, FAM111B, PDIA3P1, TDRD3, B3GALNT2, TCTN2, FNTB, PTS, ZNF836, ACBD3, NENF, TRPM7, CYB561A3, DPH1, TNFRSF11A, UBALD2, FARS2, OCIAD2, PDLIM1, C6orf52, HCP5, RBBP8, ZNF230, RMC1, DTWD1,
WDR26, RIPK1, NSUN3, NIT2, IRF2BP2, CD2AP, LOC646778, STK24, LRRC57, TFG, UHMK1, CAMKK2, ZNF227, COMMD6, MAP3K8, AGA, DDB2, SPHAR, F11R, TMF1, NMB, GARIN5A, AFTPH, TMEM50B, PPP2R5E,
NFKBIA, SPAG16, EMC10, USP3, CARMIL1, IGBP1, GCGR, RNF111, SNX10, RNF6, HLA-F-AS1, FBXL20, SCAMP2, ZNF223, CP, VPS35L, C18orf32, SMARCD2, PCGF5, MOCOS, ZBTB25, TUBGCP4, CHFR, SLTM, SDCCAG8,
SMKR1, RAB4A, LNX2, ITGB8, FBXO15, PDIA3, SLC2A1-DT, VRK2, HPSE, ATP8B1, TPRA1, PPIE, YIF1A, STXBP5, DPY19L2P2, CRYL1, XKR8, RIPK4, FAM241A, ZNF226, SERF2-C15ORF63, LAMP1, PCID2, SMAD2, TMOD3,
DAZAP2, GRAMD2B, CFAP58, TRAF1, MPZL3, NCOA7, PAX8, TNFRSF10A, FAM111A, NIPAL2, LOC399900, SLC48A1, TAPBP, VPS53, GCH1, SLC9D1, ATOSA, GAS6-AS1, CPLANE2, PIGX, C6orf89, CCNDBP1, STAT4, STXBP2, HSPA2,
DHRSX, VPS39, CASP10, ERCC5, SLC35B2, RYBP, CLN5, ARPC5, TSLIG3C, HTATIP2, C4orf36, FLNB-AS1, SRP14, UTP25, SGPP1, ZSCAN29, PRELID2, DBIL5P, L3MBTL1, TUBGCP5, YIPF3, LOC100506321, SEPHS2, HNRNPUL2-BSCL2, KLHDC9,
UNC45A, PRSS27, MAX, SRR, ADAP2, RETREG2, SLC44A1, KIAA0040, BLOC1S6, LRP10, SLC43A2, METTL25B, HMGCL, NDUFAF1, SNAP23, FAM117B, ARHGEF37, TRIM25, MUC3B, ZDHHC24, ARF1, UBE2H, ZDBF2, ZNF225, MX1,
ATXN7, S1PR2, FCMR, SELENOT, GDPD1, SPTLC2, CCDC191, SLC39A6, TMEM44-AS1, PHACTR2, FBXO2, SMIM14, ID1, CCDC30, MBD2, UBA3, BROX, SERF2, RHOT1, ASB7, PDCL3P4, MRPL55, KATNBL1P6, PEX11G, ELL3,
C1orf220, TRIM11, KATNBL1, ATP6V1D, SH3RF1, CLDND1, ALDH8A1, MAST4, BNIP2, COG7, KIF5A, RPS6KA1, UBAC2, TMEM267, UBE2Z, SH2D4A, RILPL2, SSR1, LDLRAD1, EEIG1, RNF43, NSUN5, USP3-AS1, LOC100506985, ALCAM,
GNB5, NIPA2, ABHD6, RPS6KB2, LOC100289097, PIM1, QNG1, FBXL4, ARAP2, NR1H2, SRP9, TMEM168, ORAI1, PKD1L2, EPG5, POLR1D, PPP4R1L, PTPN6, WRNIP1, TESMIN, FLNB, GCNT2, KIAA0930, PPIP5K1, TRIB3,
ARSD, TPRG1L, C6orf62, EPHX1, PYCR2, UBL7, RRP15, CAGE1, HNRNPUL2, MIR4647, RIOK3, CTBS, CDC16, COL17A1, NMRAL1, TOMM70, NLRX1, MAD2L1BP, DENND6B, WASHC1, TRAPPC8, AFAP1L2, FBXO43, COQ2, RCAN3,
ARHGDIB, UBE2Q2, NAMPT, DENND4A, MET, TMEM229B, PSMB8-AS1, ANKRA2, FBXO22, FBXO22-AS1, NFS1, COQ10B, RBM47, FHIP2A, SLC30A5, CDC37L1, SIPA1L1, DNAJC15, ADD3-AS1, PRRG4, AKTIP, BSX, NCKAP1L, ICAM1, CLIP1, SLC39A8,
UHRF2, DNAJC1, MBOAT1, ADD3, SLC16A8, HFE, PSD4, HERC6, SECISBP2L, RPUSD2, MIR1282, OSBPL9, PHYH, PLCB2, HDHD3, BRD10, SLC27A5, HLA-C, DHFR2, TMEM59, PKIB, TAP1, SDF2, SPATA13, F2RL1,
FIBP, CARS2, TEX30, NXT2, ICA1, TRIM6, LIPH, TRIM69, GBP3, SMAD7, DNAJC6, DHRS2, PINK1, CYP2U1, USP25, BECN1, HYLS1, FBXL17, RBL2, AMN1, MDFIC, VEGFA, VANGL1, CD83, MRPL49,
TRIM14, ZNF785, SLC16A5, RABGAP1L, DCUN1D1, BMAL2, ZNF300, HYPK, CNFN, OTUD1, CD47, CCDC61, FAM3C, TMED3, C3orf38, FES, RAB22A, MEX3C, SLC41A2, LOC100506379, SNHG8, ZCCHC2, REM2, H2AJ, UBC,
SYPL1, NIPA1, ZBTB7A, USP50, RBM34, PLAAT4, SEL1L3, P2RX4, ARK2N, SS18, TWF1, CEBPB, MYEF2, TTC23L, EEF1E1-BLOC1S5, VPS26C, NEK2, ULK2, ABHD5, REEP3, OPTN, ERAP2, ZNF148, GBP1, ZNF217,
AGFG2, PRDM1, CNEP1R1, SYT15, ORMDL2, CHAC1, NAB1, TSPAN13, MIR4741, MAP3K14-AS1, ZNF341, SCAMP4, APEH, NARS1, AMFR, SMCO4, RBM23, EXOC2, EPHA4, PATJ, PIERCE2, POLG, EIF2AK4, D2HGDH, DUOX1,
SIRT5, PAPLN, GLB1, MBP, MT1F, CDIPT, ZNF396, FBXO34, CHP1, MTM1, COQ6, NBR1, BHLHE41, ABRACL, SLC25A26, NUP58, FAN1, GCLC, GTF2A2, EFCAB14, IPO8, PADI2, BLOC1S5, TYW2, SLC22A23,
SAT1, MORN3, GNPTG, ZNF654
